Transcription factor: CTNNBIP1 (catenin beta interacting protein 1)
Species: Homo sapiens
Database: TFLink, small-scale evidence

Targets (3):
- GLI2 (GLI family zinc finger 2): inferred by curator [TRRUST]; PMID 29087512, 19797115
- MMP14 (matrix metallopeptidase 14): inferred by curator [TRRUST]; PMID 14639622, 29087512
- STMN2 (stathmin 2): inferred by curator [TRRUST]; PMID 16712787, 29087512
